Organism: Homo sapiens
Source: miEAA, GO Annotations indirect mature

microRNAs (4):
hsa-miR-1-3p, hsa-miR-125b-5p, hsa-miR-186-5p, hsa-miR-19b-1-5p

microRNA set: bud elongation involved in lung branching (GO:0060449)
